Relations of Homo sapiens KYAT1 in MSigDB transcription factor motif sets, through Pathway Commons

KYAT1 has its expression controlled by ATF2; ATF3; CREB1; E4F1; ELK1; FOXA1; FOXO4; GABPA; GABPB2; JUN; MAZ; PAX4; SP1; SRY; TCF3.